Disease: Ullrich congenital muscular dystrophy
Species: Mus musculus
Database: Alliance of Genome Resources disease annotations
Description: A congenital muscular dystrophy that is characterized by congenital weakness, hypotonia, proximal joint contractures, marked hyperlaxity of the distal joints, with a loss of ambulation (if achieved) and uniform respiratory insufficiency during childhood that has material basis in mutations in COL6A1, COL6A2 and COL6A3 genes.
Identifier: DOID:0050558
Synonyms: late onset scleroatonic familial myopathy; muscular dystrophy, Ullrich type; scleroatonic muscular dystrophy; UCMD; Ullrich disease; Ullrich scleroatonic muscular dystrophy
Parent terms: is a autosomal dominant disease; is a autosomal recessive disease; is a Sclerosis; is a Collagen VI-related Myopathy
Child terms with annotated genes: Ullrich congenital muscular dystrophy 1B (1); Ullrich congenital muscular dystrophy 1C (1); Ullrich congenital muscular dystrophy 1A (1); Ullrich congenital muscular dystrophy 2 (1)
Evidence codes: IEA electronic annotation; TAS traceable author statement

Associated genes (2):
- Col6a1 (collagen, type VI, alpha 1): implicated, TAS (Col6a1<tm1Sngi>) PMID:28043812
- Col6a3 (collagen, type VI, alpha 3): implicated via orthology, IEA based on col6a3 (Dre) | implicated, TAS (Col6a3<tm2.1Chu>) PMID:24563484

Further genes annotated to more specific terms (2):
Col6a2, Col12a1
